Organism: Homo sapiens
Source: Rat Genome Database disease ontology annotations
Evidence codes: EXP inferred from experiment; IAGP association of genotype and phenotype; ISS sequence or structural similarity

Genes annotated directly (1):
- CA2 (carbonic anhydrase 2): EXP from CTD; IAGP from ClinVar; IAGP from OMIM; 6 more

Disease: autosomal recessive osteopetrosis 3
An osteopetrosis characterized by autosomal recessive inheritance that has material basis in homozygous or compound heterozygous mutation in the CA2 gene on chromosome 8q21.
Identifier: DOID:0110941
Synonyms: autosomal recessive osteopetrosis 3 with renal tubular acidosis; carbonic anhydrase 2 deficiency; carbonic anhydrase II deficiency; Guibaud Vainsel syndrome; marble brain disease; OPTB3
Parent terms: is a autosomal recessive disease; is a osteopetrosis; is a renal tubular acidosis; is a urea cycle disorder
